# ZNF852 (zinc finger protein 852)

Organism: Homo sapiens
Source: ChEA3 tissue library, adipose
Content: genes co-expressed with the factor in samples of this tissue

Co-expressed genes (300):
ZNF221, CCDC62, CANX, ZNF846, YWHABP2, CHURC1-FNTB, GS1-124K5.2, KRT17P5, DHX40P1, GNL3L, ZIM2, RASAL1, LY75-CD302, RP5-874C20.8, RP3-369A17.6, WFDC9, CTD-2026G22.1, C6orf118, SPEM1, MAEL, RP11-169K16.8, NT5C3AP1, PYDC1, INMT-MINDY4, AC002985.3,
MPO, MROH2B, TCN1, GYPA, RNF183, CPSF4L, RP11-1365D11.1, EPX, APOBEC3H, RBM11, PMF1-BGLAP, SMIM5, NLRP6, LYLDT1, AQP7P3, ARPC4-TTLL3, VWA2, ABLIM2, GAL3ST1, RBAK-RBAKDN, TRAF3IP2, TBATA, FIP1L1, ZSCAN20, ZNF573,
PRRG2, ZNF530, SLC12A2, ZNF346, RPL28, CATSPER3, PTPN5, AIRE, ZNF569, SLC4A1AP, HSF2BP, AC008074.1, CEACAM5, TRPC3, MTMR14, THRAP3, YBX3, CTD-2583A14.10, ZNF250, VASP, RIBC1, PHOSPHO2, CFAP65, TTLL11, CHD4,
AC002310.11, FCN3, ZHX1-C8orf76, FANCM, MIER1, GABRD, ZNF143, C8G, CXCL13, ABRAXAS1, TOR1AIP1, GFRA3, SH2D2A, TERF2, PARN, GOLGA8K, ZNF619, CD177, MTCL3, AC068533.7, ZBTB49, ZNF45, LIPT2, INTS8, SPICE1,
HAUS8, ART5, ZSWIM5, LEMD3, TMEM40, ZFP82, IL12RB2, TSKS, AMN1, ZNF670, SLC8A3, RP11-468E2.4, ZNF222, IGLV8-61, ZRANB3, RP11-244H3.4, WNK3, TMIGD3, CFAP20DC, COP1, ADAMDEC1, APOC3, SH2D4B, RPS16, RBM19,
CCDC15, MORN1, KDM1B, ZNF559-ZNF177, AP3B1, ZNF227, B3GALNT2, SDCBP, SWSAP1, CNOT10, ALDH3A1, TDRD1, DGKG, HUS1, CCDC47, TRMT2B, ZNF225, EIF1, SKOR1, MCM9, PIWIL4, VRK1, DRP2, DNAJC24, GALK2,
LRRC56, CATSPER2P1, AK7, DEPDC5, AGMO, NAE1, TTC21B, KRABD1, ZNF622, ZNF420, OIP5, RSPO2, TG, PAXIP1, MDH1B, RP11-578F21.6, ELL3, LOC102724594, CFAP61, AC096949.1, SCLT1, ZFP69, NRAP, ZNF197, KRT77,
USP25, RFT1, CCNJ, SPMIP6, AC074141.1, ZNF236, CABYR, GMDS, ZFP37, GEM, SHF, TRAPPC10, EFCAB13, FXYD6-FXYD2, DNAJC16, FRRS1, ABCB7, TMPRSS4, ZNF283, DLGAP3, STRN3, MED17, MPP4, PRPF4, SYS1-DBNDD2,
MYH9, INTS4, KIF5A, LYPD3, N4BP2, LARS1, BIVM-ERCC5, PLEKHA4, CFAP57, UTP15, GTPBP10, PRDM5, MTM1, TDP1, LENG1, CEP70, CCDC163, PHF20, VPS50, PAPOLG, TRAPPC11, CCNP, RPGR, B3GAT1, ZNF461,
RBAK, TNNT3, ZNF780B, EVC2, NHEJ1, SLF1, REPS2, CEP83, PRPH, SAAL1, CDKN3, BATF, TTF2, AC007192.4, SCNN1G, LAMC3, SCAPER, HELQ, S100A6, ZNF567, NPAT, GPRASP3, ADGRB3, ZNF764, ALKAL2,
GEMIN5, INVS, FAM161A, RHOA, SLC25A32, ANKRD26, DNAAF11, AKAP8, SMARCA4, QSER1, SMARCC1, ECPAS, FDXACB1, RP11-176H8.1, QNG1, ZNF833P, HEATR5B, PES1, SBNO1, POLR1B, THOC5, DNAJC6, TLE6, FBXO38, TDRKH,
TRAIP, LIN9, KLHL28, NUP133, RP11-762I7.5, CNNM3, UBR5, IWS1, GIGYF2, RAP1A, CFAP263, DDX24, TMEM67, P2RY2, TMEM87A, PKIG, ZNF74, NSMCE2, NAA16, ABC12-47964100C23.1, RNF111, S100A2, IRF4, ZNF823, STX17
